Organism: Homo sapiens
Source: Harmonizome dataset GeneSigDB Published Gene Signatures
Set type: PubMedID
Association: gene-PubMedID associations by PubMedID of publication reporting gene signature
Measurement: association by data aggregation

Genes (7):
ABL2, CCNH, CDK2, JAK1, PAX9, RALBP1, RASGRF1

Gene set: 18661203-Table3
Study: PMID:18661203
Link: http://genesigdb.org/genesigdb/signaturedetail.jsp?signatureId=18661203-Table3
